Organism: Escherichia coli K-12
Source: Gene Ontology annotations
Aspect: biological process
Evidence codes: EXP inferred from experiment; IDA direct assay; IEA electronic annotation; IMP mutant phenotype

Genes annotated directly (6):
- rhtA (L-threonine/L-homoserine exporter): acts upstream of or within, IDA PMID:12648727; IMP PMID:12648727
- rhtB (L-homoserine/L-homoserine lactone/L-threonine exporter): acts upstream of or within, IDA PMID:10386596; IDA PMID:12111147; IMP PMID:12111147
- rhtC (L-threonine exporter): acts upstream of or within, IDA PMID:10386596; IDA PMID:12111147; IMP PMID:12111147
- sstT: involved in, IDA PMID:9852024; IEA
- tdcC: acts upstream of or within, EXP PMID:2115866; IMP PMID:2115866 | involved in, IEA
- thrP: involved in, IDA PMID:37025642

GO term: threonine transport
The directed movement of threonine, (2R*,3S*)-2-amino-3-hydroxybutanoic acid, into, out of or within a cell, or between cells, by means of some agent such as a transporter or pore.
Identifier: GO:0015826
Parent terms: is a neutral amino acid transport; is a carboxylic acid transport; is a nitrogen compound transport
